GO term: Kit signaling pathway
Species: Mus musculus
Database: Gene Ontology annotations
Description: The series of molecular signals initiated by the binding of stem cell factor to the tyrosine kinase receptor KIT on the surface of a target cell, and ending with regulation of a downstream cellular process, e.g. transcription. Stem cell factor (KIT ligand) binding to the receptor Kit mediates receptor dimerization, activation of its intrinsic tyrosine kinase activity and autophosphorylation. The activated receptor then phosphorylates various substrates, thereby activating distinct signaling cascades within the cell that trigger a change in state or activity of the cell.
Identifier: GO:0038109
Synonyms: Kit signalling pathway; SCF signaling pathway; stem cell factor receptor signaling pathway; stem cell factor signaling pathway
Parent terms: is a cell surface receptor protein tyrosine kinase signaling pathway; is a cytokine-mediated signaling pathway; part of cellular response to stem cell factor stimulus
Aspect: biological process
Evidence codes: IBA biological aspect of ancestor; IEA electronic annotation; IMP mutant phenotype; ISO sequence orthology; TAS traceable author statement

Genes annotated directly (3):
- Kit (Kit proto-oncogene receptor tyrosine kinase): involved in, TAS (negatively regulates erythrocyte differentiation) PMID:16673016; IEA; IBA; ISO
- Fer (FER tyrosine kinase): involved in, IMP PMID:12192036
- Mcemp1 (mast cell expressed membrane protein 1): acts upstream of or within, IMP PMID:37041174
